Set: RPSA
Species: Homo sapiens
Database: Enrichr library huMAP
Set type: proteins that physically interact with the named protein or belong to its complex
Resource: http://proteincomplexes.org/

Genes (47):
RPL23A, RPL35A, RPL7, TSR1, RPL14, POR, RPL22, FBL, RPS8, SSB, RPL12, RPS7, RPS15A, RPS15, RPL11, RPL21, HNRNPU, ATP5F1A, ATP5PO, RPS5, RPS27A, RPLP2, YBX1, NSUN2, RPL10A,
EEF1G, RPS20, RPS3A, RPS27, RPLP0, RPL3, RPS4X, RPL34, BTF3, RPL39, RPL27A, RPS9, RPL26, RPS14, RPL10, RPS17, RPL6, RPL30, RPS3, RPS21, CANX, RPL27
